Organism: Drosophila melanogaster
Source: Gene Ontology annotations
Aspect: biological process
Evidence codes: IBA biological aspect of ancestor; IEA electronic annotation; IMP mutant phenotype; ISS sequence or structural similarity

Genes annotated directly (5):
- AcCoAS (Acetyl Coenzyme A synthase): involved in, IEA; IBA
- Acat1: involved in, ISS
- DIP2 (DISCO Interacting Protein 2): involved in, ISS
- ATPCL (ATP citrate lyase): involved in, IMP PMID:31019471; IEA; IBA
- Targ (Tarag): acts upstream of, IMP PMID:34107298

Further genes annotated to more specific terms (8):
CG3626, CG7024, Dld, muc, Pdha, Pdhb, Pdk, Pdp

GO term: acetyl-CoA biosynthetic process
The chemical reactions and pathways resulting in the formation of acetyl-CoA, a derivative of coenzyme A in which the sulfhydryl group is acetylated.
Identifier: GO:0006085
Synonyms: acetyl-CoA anabolism; acetyl-CoA biosynthesis; acetyl-CoA formation; acetyl-CoA synthesis
Parent terms: is a acetyl-CoA metabolic process; is a acyl-CoA biosynthetic process
Child terms with annotated genes: pyruvate decarboxylation to acetyl-CoA (8)
